precatalytic spliceosome (GO:0071011)
Homo sapiens, miEAA, GO Annotations indirect mature

microRNAs (487):
hsa-miR-548aw, hsa-miR-23b-5p, hsa-miR-129-5p, hsa-miR-490-3p, hsa-miR-6797-5p, hsa-miR-6849-3p, hsa-miR-649, hsa-miR-6771-5p, hsa-miR-760, hsa-miR-7849-3p, hsa-miR-3122, hsa-miR-4638-5p, hsa-miR-6735-3p, hsa-miR-215-5p, hsa-miR-218-5p, hsa-miR-4747-5p, hsa-miR-6815-3p, hsa-miR-6794-5p, hsa-miR-642b-3p, hsa-miR-192-5p, hsa-miR-6883-5p, hsa-miR-484, hsa-miR-520a-3p, hsa-miR-7114-5p, hsa-miR-4438,
hsa-miR-3680-3p, hsa-miR-548e-5p, hsa-miR-548o-3p, hsa-miR-324-5p, hsa-miR-4699-5p, hsa-miR-4676-5p, hsa-miR-4478, hsa-miR-4707-5p, hsa-miR-302e, hsa-miR-183-3p, hsa-miR-5590-3p, hsa-miR-3155b, hsa-miR-1262, hsa-miR-410-3p, hsa-miR-6721-5p, hsa-miR-502-3p, hsa-miR-4738-3p, hsa-miR-6893-3p, hsa-miR-363-3p, hsa-miR-331-3p, hsa-miR-4768-5p, hsa-miR-548g-5p, hsa-miR-939-3p, hsa-miR-5588-3p, hsa-miR-219b-3p,
hsa-miR-3148, hsa-miR-1231, hsa-miR-433-3p, hsa-miR-4739, hsa-miR-6743-3p, hsa-miR-520g-3p, hsa-miR-4297, hsa-miR-6511b-5p, hsa-miR-20a-5p, hsa-miR-106a-5p, hsa-miR-301b-3p, hsa-miR-6791-3p, hsa-miR-3665, hsa-miR-548s, hsa-miR-6779-5p, hsa-miR-3176, hsa-miR-654-3p, hsa-miR-5003-3p, hsa-miR-377-5p, hsa-miR-4766-5p, hsa-miR-3689b-3p, hsa-miR-153-5p, hsa-miR-4731-5p, hsa-miR-204-3p, hsa-miR-6852-5p,
hsa-miR-548bb-3p, hsa-miR-1976, hsa-miR-3155a, hsa-miR-4433b-3p, hsa-miR-4736, hsa-miR-548at-3p, hsa-miR-4470, hsa-miR-138-2-3p, hsa-miR-4659a-5p, hsa-miR-4722-5p, hsa-miR-4698, hsa-miR-6873-5p, hsa-miR-5197-5p, hsa-miR-512-3p, hsa-miR-4799-5p, hsa-miR-23a-5p, hsa-miR-7113-5p, hsa-miR-661, hsa-miR-101-3p, hsa-miR-4314, hsa-miR-6808-5p, hsa-miR-4666a-5p, hsa-miR-7154-5p, hsa-miR-4716-3p, hsa-miR-5587-3p,
hsa-miR-4330, hsa-miR-6807-5p, hsa-miR-548ap-5p, hsa-miR-6086, hsa-miR-4432, hsa-miR-4701-3p, hsa-miR-766-3p, hsa-miR-4480, hsa-miR-19b-3p, hsa-miR-892c-3p, hsa-miR-219a-2-3p, hsa-miR-548ak, hsa-miR-142-5p, hsa-miR-4659b-5p, hsa-miR-652-3p, hsa-miR-548y, hsa-miR-148b-3p, hsa-miR-1206, hsa-miR-548d-3p, hsa-miR-4722-3p, hsa-miR-3189-3p, hsa-miR-6507-3p, hsa-miR-423-5p, hsa-miR-3192-5p, hsa-miR-4252,
hsa-miR-6830-5p, hsa-miR-6742-3p, hsa-miR-4772-3p, hsa-miR-4768-3p, hsa-miR-501-3p, hsa-miR-3929, hsa-miR-548ae-5p, hsa-miR-4733-3p, hsa-miR-6073, hsa-miR-576-5p, hsa-miR-4537, hsa-miR-450a-1-3p, hsa-miR-4279, hsa-miR-889-3p, hsa-miR-548aj-5p, hsa-miR-6883-3p, hsa-miR-6512-3p, hsa-miR-7155-3p, hsa-miR-196a-3p, hsa-miR-3664-5p, hsa-miR-4649-3p, hsa-miR-19a-3p, hsa-miR-4284, hsa-miR-654-5p, hsa-miR-325,
hsa-miR-373-3p, hsa-miR-3192-3p, hsa-miR-6856-5p, hsa-miR-142-3p, hsa-miR-3187-3p, hsa-miR-335-3p, hsa-miR-383-3p, hsa-miR-6809-3p, hsa-miR-643, hsa-miR-548q, hsa-miR-3922-3p, hsa-miR-3160-3p, hsa-miR-18a-3p, hsa-miR-7703, hsa-miR-3910, hsa-miR-6499-3p, hsa-miR-507, hsa-miR-1273h-5p, hsa-miR-4423-5p, hsa-miR-4282, hsa-miR-4793-3p, hsa-miR-6513-5p, hsa-miR-4476, hsa-let-7d-3p, hsa-miR-6823-5p,
hsa-miR-5186, hsa-miR-6788-5p, hsa-miR-4775, hsa-miR-4487, hsa-miR-4496, hsa-miR-6749-5p, hsa-miR-6511a-5p, hsa-miR-485-5p, hsa-miR-6833-3p, hsa-miR-4529-5p, hsa-miR-6758-5p, hsa-miR-590-3p, hsa-miR-4728-5p, hsa-miR-2053, hsa-miR-302a-3p, hsa-miR-3187-5p, hsa-miR-498-5p, hsa-miR-766-5p, hsa-miR-508-5p, hsa-miR-190a-3p, hsa-miR-4517, hsa-miR-149-5p, hsa-miR-6836-3p, hsa-miR-3165, hsa-miR-6858-3p,
hsa-miR-924, hsa-miR-4525, hsa-miR-455-3p, hsa-miR-583, hsa-miR-619-5p, hsa-miR-7977, hsa-miR-6785-5p, hsa-miR-4263, hsa-miR-26b-5p, hsa-miR-3975, hsa-miR-4456, hsa-miR-802, hsa-miR-7-5p, hsa-miR-509-3-5p, hsa-miR-1285-3p, hsa-miR-4684-5p, hsa-miR-30b-3p, hsa-miR-657, hsa-miR-548h-3p, hsa-miR-877-3p, hsa-miR-3179, hsa-miR-1296-5p, hsa-miR-548aq-5p, hsa-miR-197-3p, hsa-miR-4999-5p,
hsa-miR-337-3p, hsa-miR-615-3p, hsa-miR-1267, hsa-miR-6504-3p, hsa-miR-548ac, hsa-miR-4294, hsa-miR-5089-5p, hsa-miR-3135b, hsa-miR-302d-3p, hsa-miR-330-3p, hsa-miR-4318, hsa-miR-6763-3p, hsa-miR-4258, hsa-miR-548c-5p, hsa-miR-3190-5p, hsa-miR-1304-3p, hsa-miR-520c-3p, hsa-miR-6734-3p, hsa-miR-4676-3p, hsa-miR-627-5p, hsa-miR-370-3p, hsa-miR-3202, hsa-miR-548i, hsa-miR-6799-5p, hsa-miR-3689c,
hsa-miR-4693-5p, hsa-miR-196a-5p, hsa-let-7b-5p, hsa-miR-4271, hsa-miR-675-3p, hsa-miR-373-5p, hsa-miR-4795-5p, hsa-miR-181a-2-3p, hsa-miR-4699-3p, hsa-miR-301a-3p, hsa-miR-548b-5p, hsa-miR-92a-3p, hsa-miR-4452, hsa-miR-548d-5p, hsa-miR-6747-3p, hsa-miR-6771-3p, hsa-miR-6746-5p, hsa-miR-6838-3p, hsa-miR-24-3p, hsa-miR-5010-5p, hsa-miR-4718, hsa-miR-4767, hsa-miR-302c-3p, hsa-miR-6876-5p, hsa-miR-4418,
hsa-miR-4422, hsa-miR-504-3p, hsa-miR-216a-5p, hsa-miR-137-3p, hsa-miR-6720-5p, hsa-miR-520d-3p, hsa-miR-4531, hsa-miR-7852-3p, hsa-miR-6127, hsa-miR-4762-3p, hsa-miR-202-5p, hsa-miR-548a-5p, hsa-miR-548ay-3p, hsa-miR-4639-5p, hsa-miR-93-3p, hsa-miR-3652, hsa-miR-183-5p, hsa-miR-367-5p, hsa-miR-3136-3p, hsa-miR-296-3p, hsa-miR-548ar-5p, hsa-miR-4725-3p, hsa-miR-4295, hsa-miR-6741-3p, hsa-miR-520e-3p,
hsa-miR-506-3p, hsa-miR-509-5p, hsa-miR-4434, hsa-miR-660-3p, hsa-miR-372-5p, hsa-miR-371b-5p, hsa-miR-548h-5p, hsa-miR-586, hsa-miR-3666, hsa-miR-3613-3p, hsa-miR-665, hsa-miR-8080, hsa-miR-6814-5p, hsa-miR-6130, hsa-miR-216b-5p, hsa-miR-5001-3p, hsa-miR-6833-5p, hsa-miR-4634, hsa-miR-634, hsa-miR-4685-5p, hsa-miR-6884-5p, hsa-miR-5700, hsa-miR-576-3p, hsa-miR-551b-5p, hsa-miR-30c-2-3p,
hsa-miR-4540, hsa-miR-599, hsa-miR-6783-5p, hsa-miR-541-3p, hsa-miR-548ad-5p, hsa-miR-7106-5p, hsa-miR-4433a-3p, hsa-miR-6727-3p, hsa-miR-105-5p, hsa-miR-4756-5p, hsa-miR-424-3p, hsa-miR-31-3p, hsa-miR-5196-5p, hsa-miR-4776-3p, hsa-miR-548x-5p, hsa-miR-548z, hsa-miR-136-3p, hsa-miR-4257, hsa-miR-4485-5p, hsa-miR-548w, hsa-miR-9-5p, hsa-miR-6133, hsa-miR-6124, hsa-miR-548n, hsa-miR-642a-3p,
hsa-miR-557, hsa-miR-5581-5p, hsa-miR-302b-3p, hsa-miR-4516, hsa-miR-6501-5p, hsa-miR-452-3p, hsa-miR-4325, hsa-miR-7160-5p, hsa-miR-6774-5p, hsa-miR-193b-3p, hsa-miR-155-5p, hsa-miR-122-5p, hsa-miR-1226-3p, hsa-miR-1827, hsa-miR-5692a, hsa-miR-6736-5p, hsa-miR-651-5p, hsa-miR-7151-3p, hsa-miR-2467-3p, hsa-miR-4510, hsa-miR-3913-5p, hsa-miR-4662a-5p, hsa-miR-6077, hsa-miR-6129, hsa-miR-4665-3p,
hsa-miR-367-3p, hsa-miR-3675-3p, hsa-miR-6893-5p, hsa-miR-520b-3p, hsa-miR-559, hsa-miR-887-5p, hsa-miR-3190-3p, hsa-miR-4668-5p, hsa-miR-6794-3p, hsa-miR-6829-3p, hsa-miR-1321, hsa-miR-17-5p, hsa-miR-944, hsa-miR-4646-5p, hsa-miR-6890-3p, hsa-miR-548ab, hsa-miR-4430, hsa-miR-8083, hsa-miR-548bb-5p, hsa-miR-4680-3p, hsa-miR-32-5p, hsa-miR-4639-3p, hsa-miR-6780b-5p, hsa-miR-890, hsa-miR-20b-5p,
hsa-miR-1468-3p, hsa-miR-5571-5p, hsa-miR-1306-5p, hsa-miR-1307-3p, hsa-miR-558, hsa-miR-520h, hsa-miR-454-5p, hsa-miR-6780a-5p, hsa-miR-3911, hsa-miR-25-3p, hsa-miR-570-3p, hsa-miR-744-3p, hsa-miR-124-3p, hsa-miR-6811-5p, hsa-miR-3926, hsa-miR-20b-3p, hsa-miR-320a-3p, hsa-miR-7853-5p, hsa-miR-6860, hsa-miR-5011-5p, hsa-miR-372-3p, hsa-miR-575, hsa-miR-149-3p, hsa-miR-450b-5p, hsa-miR-4680-5p,
hsa-miR-6778-3p, hsa-miR-454-3p, hsa-miR-6089, hsa-miR-616-5p, hsa-miR-8063, hsa-miR-6506-5p, hsa-miR-3689a-3p, hsa-miR-2861, hsa-miR-6844, hsa-miR-4275, hsa-miR-548c-3p, hsa-miR-342-3p, hsa-miR-548au-5p, hsa-miR-93-5p, hsa-miR-519d-3p, hsa-miR-612, hsa-miR-548o-5p, hsa-miR-371a-5p, hsa-miR-6783-3p, hsa-miR-1205, hsa-miR-30c-1-3p, hsa-miR-3120-3p, hsa-miR-128-3p, hsa-miR-1281, hsa-miR-1910-3p,
hsa-miR-650, hsa-miR-1908-3p, hsa-miR-340-5p, hsa-miR-1249-5p, hsa-miR-582-3p, hsa-miR-548as-5p, hsa-miR-1260b, hsa-miR-92b-3p, hsa-miR-500a-5p, hsa-miR-4743-5p, hsa-miR-548am-5p, hsa-miR-548f-5p, hsa-miR-23b-3p, hsa-miR-1343-3p, hsa-miR-122-3p, hsa-miR-1247-3p, hsa-miR-526b-3p, hsa-miR-130a-3p, hsa-miR-3612, hsa-miR-5590-5p, hsa-miR-3714, hsa-miR-1537-5p, hsa-miR-6516-5p, hsa-miR-145-3p, hsa-miR-6837-5p,
hsa-miR-548ay-5p, hsa-miR-106b-5p, hsa-miR-130b-3p, hsa-miR-5189-5p, hsa-miR-7847-3p, hsa-miR-106a-3p, hsa-miR-5703, hsa-miR-500a-3p, hsa-miR-548j-5p, hsa-miR-940, hsa-miR-452-5p, hsa-miR-150-5p
